# Wnt signalosome assembly (GO:1904887)

Organism: Mus musculus
Source: miEAA, GO Annotations indirect mature

microRNAs (1):
- mmu-miR-205-5p
